TG(22:2(13Z,16Z)/22:5(4Z,7Z,10Z,13Z,16Z)/20:5(5Z,8Z,11Z,14Z,17Z))
Homo sapiens, Harmonizome dataset HMDB Metabolites of Enzymes

Link: http://www.hmdb.ca/metabolites/HMDB54567
Set type: metabolite
Association: protein-metabolite associations by manual literature curation
Measurement: association by literature curation

Genes (34):
CD36, MOGAT2, PLB1, DGAT1, PNLIPRP2, DGAT2, APOB, SLC27A1, LIPC, MOGAT3, P4HB, MGLL, LIPE, CPT1B, CES1, LIPF, APOA4, PNPLA3, APOA5, CPT2, PNPLA4, APOC3, MTTP, LIPA, CEL,
LPL, CPT1A, MOGAT1, PNLIP, CETP, PNLIPRP1, APOE, LIPG, APOA1
